# CTPase activity

Organism: Homo sapiens
Source: Gene Ontology annotations
Aspect: molecular function
Evidence codes: EXP inferred from experiment; IDA direct assay; IEA electronic annotation

Catalysis of the reaction: CTP + H2O = CDP + H+ + phosphate. May or may not be coupled to another reaction.

Genes annotated directly (8):
- ENTPD4 (ectonucleoside triphosphate diphosphohydrolase 4): enables, IDA PMID:10858452; EXP PMID:9556635; IEA
- ENTPD7 (ectonucleoside triphosphate diphosphohydrolase 7): enables, IDA PMID:11278936; IEA
- NTPCR (nucleoside-triphosphatase, cancer-related): enables, EXP PMID:17291528; IEA
- ENTPD1 (ectonucleoside triphosphate diphosphohydrolase 1): enables, EXP PMID:8529670; EXP PMID:8626624; IEA
- DDX3X (DEAD-box helicase 3 X-linked): enables, IDA PMID:10074132
- ABCE1 (ATP binding cassette subfamily E member 1): enables, IDA PMID:20122402
- ENTPD2 (ectonucleoside triphosphate diphosphohydrolase 2): enables, EXP PMID:10510450; IEA
- ENTPD3 (ectonucleoside triphosphate diphosphohydrolase 3): enables, EXP PMID:10231536; EXP PMID:11300774; IEA

Identifier: GO:0043273
Synonyms: cytidine triphosphatase activity
Parent terms: is a ribonucleoside triphosphate phosphatase activity
